Organism: Rattus norvegicus
Source: miEAA, GO Annotations indirect mature

microRNAs (2):
- rno-miR-124-3p
- rno-miR-29b-3p

microRNA set: integrin alpha2-beta1 complex (GO:0034666)
